Organism: Homo sapiens
Source: Harmonizome
Sets of proteins targeted by drugs by data aggregation

BUPRENORPHINE/NALOXONE: UGT2B7, OPRD1, OPRM1
MAKALUVAMINE A: TOP2A
PYRENE: HSD17B10
  An ortho- and peri-fused polycyclic arene consisting of four fused benzene rings, resulting in a flat aromatic system. (Chemical Entities of Biological Interest Ontology, CHEBI_39106)
COMPOUND 66 [PMID: 21802293]: SRMS
ALEMTUZUMAB BETA: CD52
WYE-354: MTOR
DAZOXIBEN: TBXAS1
AURANOFIN: IKBKB, TRPA1
L-796449: PPARD, PPARG
BET INHIBITOR RO6870810: DNER
L-775,606: HTR1B
CALCITONIN-(8-32) (SALMON): CALCR
BENZO[B]TRIPHENYLENE: NFE2L2
CX157: MAOA
CEFMETAZOLE SODIUM: GLS, POLH
TOFOGLIFLOZIN ANHYDROUS: SLC5A4, SLC5A1, SLC5A2
AUTOLOGOUS ANTI-CD19 CAR-T CELLS TBI-1501: CD19
PRUCALOPRIDE: HTR4
CEFEPIME HYDROCHLORIDE: IL2
MS102: USP2
COMPOUND 5B [PMID: 24900464]: DYRK2, HIPK2, GSK3B
FORIGERIMOD ACETATE: HSPA8
PF-4800567: CSNK1E, CSNK1D
PF-04620110: DGAT1
A-71378: CCKAR, CCKBR
COMPOUND 4 [PMID: 30824200]: RXFP3, RXFP4
NICOTINAMIDE ADENINE DINUCLEOTIDE (NAD): P2RY11, TRPM2
CLIVATUZUMAB TETRAXETAN: MUC5AC
LOBELINE HYDROCHLORIDE: KCNH2
BULEVIRTIDE: SLC10A1

Collection: DGIdb Drug Targets 2026
